Sweeney-Cox syndrome
Xenopus tropicalis, Alliance of Genome Resources disease annotations

A syndrome that is characterized by striking facial dysostosis, including hypertelorism, deficiencies of the eyelids and facial bones, cleft palate/velopharyngeal insufficiency, and low-set cupped ears and has material basis in heterozygous mutation in the TWIST1 gene on chromosome 7p21.

Identifier: DOID:0080538
Synonyms: SWCOS
Parent terms: is a autosomal dominant disease; is a syndrome; is a Craniofacial Abnormalities
Evidence codes: IEA electronic annotation

Associated genes (1):
- twist1 (twist family bHLH transcription factor 1): implicated via orthology, IEA based on TWIST1 (Hsa)
